# positive regulation of bone mineralization

Organism: Mus musculus
Source: miEAA, miRPathDB GO Biological process mature

microRNAs (6):
- mmu-miR-125b-2-3p
- mmu-miR-1960
- mmu-miR-148b-3p
- mmu-miR-148a-3p
- mmu-miR-152-3p
- mmu-miR-201-5p
